# AB lineage cell

Organism: Caenorhabditis elegans
Source: WormBase anatomy annotations

A cell that is the AB blast cell or is a lineal descendant of AB.

Genes expressed here (8):
- aptf-2 (Transcription factor aptf-2): WBPaper00049578
- baz-2 (Bromodomain adjacent to zinc finger domain protein 2): WBPaper00003997
- era-1 (Embryonic mRna (mRNA) Anterior): WBPaper00046598
- glp-1 (glp-1/Notch intracellular domain): WBPaper00059834
- hlh-3 (Helix-loop-helix protein 3): partial, WBPaper00050855
- mls-2 (Homeobox protein mls-2): WBPaper00041013
- neg-1 (Negative Effect on Gut development): WBPaper00046960
- pax-3 (Paired box protein 3 homolog): WBPaper00049356

Identifier: WBbt:0008611
Parent terms: is a Cell
